# KLF6 (KLF transcription factor 6)

Organism: Homo sapiens
Source: ChEA3, Enrichr query co-occurrence library
Content: the 300 genes that most often appear with the factor in gene lists submitted for enrichment analysis

Co-occurring genes (298):
JUN, DUSP12, EGR1, FOS, ATF3, ZFP36, BHLHE40, JUNB, CDKN1A, KLF4, SGK1, DUSP6, PPP1R15A, BTG2, NFKBIA, GADD45B, DDIT4, RHOB, VIM, CCN1, BTG1, IER3, TXNIP, ANXA1, SLC38A1,
ZFP36L1, PHLDA1, ANXA2, MCL1, THBS1, RGS2, MYC, TNFAIP3, NCOA3, SOCS3, DUSP5, GADD45A, FOSL2, IER2, CD44, FOSB, EMP1, ID2, TRIB1, ERRFI1, KLF2, NFKBIZ, LGALS1, MAFF, AHNAK,
CCN2, CEBPB, ITM2C, PXDN, CITED2, S100A10, S100A6, ACTB, LGALS3, TSC22D3, HOOK2, ADM, IRF1, SERPINE1, PLK2, CSRNP1, NDRG1, ZFP36L2, NR4A1, LONP1, JUND, MT2A, TAGLN2, SLC38A2, HMOX1,
B2M, CEBPD, PMAIP1, PRNP, FTH1, IRS2, MYH9, HBEGF, NR4A2, RND3, BCL6, SDC4, CCND1, DDR2, PLAUR, IER5, ID3, LITAF, ID1, LMNA, HSPB1, IFITM3, NFIL3, TIPARP, CSTB,
TUBA1A, ARID5B, TRAF3, GDF15, NAMPT, KLF9, KLF10, ETS2, TGFBI, ADAMTS1, CD9, DLEC1, SQSTM1, AKAP12, TNFRSF12A, CTDSP2, ETS1, PTGS2, LDLR, MARCKS, GATD3, VEGFA, SPARC, ANXA5, UBC,
AURKB, CXCR4, MYADM, S100A11, SLC2A1, SOX4, FN1, DUSP4, IFRD1, ANXA3, MTCH1, HSPA8, HSPA5, INSIG1, CTSB, TGIF1, EGR2, CXCL10, CNTN1, TPM1, GBP2, TSC22D1, EIF1, CCND2, ICAM1,
TGM2, DPYSL2, NEDD9, ACTG1, GSN, S100A4, FLNB, TIMP3, CD74, CAPN2, CD55, ACTN1, MCM2, PLIN2, EMP3, SMIM29, SLC20A1, SLC2A3, CAV1, CXCL2, STAT3, HERPUD1, COLEC11, MSN, TIMP2,
TGFBR2, NRP1, POLR1G, BIRC3, TINAGL1, PFKFB3, CXXC1, LDHA, TUBB6, GEM, ENC1, ATF4, MXD1, GRN, CCL2, SRGN, ARRDC3, CSRP1, IGFBP3, PIK3R1, TIMP1, SIK1, ABCA1, STAT1, MYOF,
HIF1A, MAP3K8, CLIC4, GLUL, CTSS, GADD45G, ARL4C, DNAJB1, SOCS2, H3-3B, SH3BGRL3, TENT5A, EZR, PLAU, HSP90AA1, SPRY2, MAFB, SLC25A21, DUSP10, EPHA2, COL4A1, VCAN, LY6E, COL1A1, CTSC,
APP, ITGB1, TOB1, PNRC1, ISG20, JAG1, XBP1P1, SDCBP, HMGCS1, WSB1, PMEPA1, SERPINB8, RHOC, SLC7A5, FHL2, DDIT3, EDN1, TMSB10, IRF2BP2, TAGLN, FSTL1, PDE4B, BASP1, PLPP3, UGCG,
PGAP3, ATP1B1, IFITM2, MRPS12, RUNX1, HSPA1A, CFLAR, SERPINE2, SMAD7, LRIG1, NR3C1, PKM, NEAT1, NIBAN1, TPM4, NUPR1, MALAT1, SLC3A2, EPAS1, NFE2L2, TUBB2A, COTL1, PTGER4, ARHGDIB, CLU,
FOSL1, TM4SF1, DNPEP, PRSS23, PRDM1, IFIT3, MYL12A, IQGAP1, YWHAZ, HOOK1, CNRIP1, KRT18, CLIC1, KLF7, EFNB2, IL6ST, CDC42EP3, TFRC, SOD2, PXMP2, NABP1, HHAT, CYP1B1
